Organism: Mus musculus
Source: Gene Ontology annotations
Aspect: biological process
Evidence codes: IBA biological aspect of ancestor; IDA direct assay; IEA electronic annotation; IMP mutant phenotype; ISO sequence orthology; ISS sequence or structural similarity; NAS non-traceable author statement

Genes annotated directly (25):
- Foxp3 (forkhead box P3): involved in, IDA PMID:31776512
- Sod1 (superoxide dismutase 1, soluble): acts upstream of or within, IMP PMID:17059387
- Hif1a (hypoxia inducible factor 1, alpha subunit): involved in, ISS; IEA; ISO
- Nudt15 (nudix hydrolase 15): acts upstream of or within, IDA PMID:12767940
- Col6a1 (collagen, type VI, alpha 1): acts upstream of or within, IMP PMID:20716577
- Aldh3a2 (aldehyde dehydrogenase family 3, subfamily A2): involved in, ISO
- Hyal2 (hyaluronoglucosaminidase 2): involved in, ISS; IEA; ISO
- Prkca (protein kinase C, alpha): involved in, ISO
- Gstp1 (glutathione S-transferase, pi 1): involved in, IDA PMID:10945608
- Nme5 (NME/NM23 family member 5): involved in, NAS PMID:12788088
- Apod (apolipoprotein D): involved in, IMP PMID:18419796; IBA; IEA; ISO
- Prnp (prion protein): involved in, ISO; IEA
- Coa8 (cytochrome c oxidase assembly factor 8): involved in, IDA PMID:30552096; ISO
- Sod2 (superoxide dismutase 2, mitochondrial): acts upstream of or within, IMP PMID:15205258; IMP PMID:16219542; IMP (occurs in skeletal muscle myoblast; occurs in skeletal musculature) PMID:17145560; IMP PMID:9462746; 1 more
- Prdx6 (peroxiredoxin 6): acts upstream of or within, IMP PMID:12732627
- Gpx1 (glutathione peroxidase 1): acts upstream of or within, IMP (occurs in brain) PMID:10915565; IMP PMID:11562367; IMP PMID:16373599; IMP (occurs in myoblast) PMID:16962942; 1 more
- Hyal1 (hyaluronoglucosaminidase 1): involved in, ISS; IEA; ISO
- Ptprn (protein tyrosine phosphatase receptor type N): involved in, ISS; ISO
- Cat (catalase): involved in, ISO; IEA
- Mmp2 (matrix metallopeptidase 2): involved in, IEA
- Rlig1 (RNA 5'-phosphate and 3'-OH ligase 1): involved in, IEA; ISO
- Plk3 (polo like kinase 3): involved in, ISS; ISO
- Nox1 (NADPH oxidase 1): involved in, ISO
- Pjvk (pejvakin): involved in, IMP PMID:30936319
- Prdx1 (peroxiredoxin 1): acts upstream of or within, IMP PMID:12891360; IMP PMID:16170382; IMP PMID:16297875

Further genes annotated to more specific terms (175):
Ngb, Mapk7, Ppef2, Lcn2, Tnfaip3, Ucp1, Pex12, Park7, Cyp11a1, Rela, Apex1, Il18rap, Jun, Nme8, Prdx3, Cfl1, Becn1, Ambp, Txnrd2, Col1a1, Cdk1, Prdx2, Pdgfra, Dusp1, Tet1,
Sod3, Kdm6b, Trpm2, Ripk3, Edn1, Gpr37, Abcc9, Stk25, Atp7a, Adprs, Trpa1, Nr4a3, Abl1, Bcl2, Kpna4, Nos3, Ptk2b, Fos, Ppp2cb, Top2b, Casp3, Fabp1, Cygb, Casp6, Fancc,
Rbfox2, Klf2, Atg7, Ercc6l2, Prkcd, Crk, Sirt6, Pdk2, Ednra, Cryab, Txn1, Trpc6, Txndc2, Mmp3, Klf4, Sirpa, Foxo1, Mapk13, Pex2, Net1, Parp1, Ezh2, Apoa4, Ppp5c, Nppa,
Gja3, Mpo, Trex1, Rps3, Tacr1, Pdgfrb, Hsp90aa1, Src, Pex5, Areg, Oser1, Hsf1, Hdac2, Lrrk2, Txnip, Sirt1, Cst3, Myb, Rhob, Hspa8, Pex10, Zfp580, Pcgf2, Ripk1, Cryge,
Ptprk, Eef2, Ern1, Setx, Ucp2, Stat6, Map3k5, Pex14, Atm, Gpr37l1, Crygd, Zfp277, Ppp1r15b, Btk, Ect2, Cyp1b1, Pdgfd, Anxa1, Hspd1, mt-Nd6, Hdac6, Star, Mapk8, Fyn, Prkaa1,
Hmox1, Nqo1, Slc4a1, Map2k4, Il6, Romo1, Ankzf1, Agap3, Fer, Mapk9, Crygf, Ppif, Rnf146, Axl, Cpe, Kcna5, Lig1, Ccs, Ucp3, Prdx5, Pex13, Plekha1, Glrx2, Fchsd1, Mb,
Nfe2l2, Smpd3, Sphk1, Bak1, Mdm2, Adam9, Psap, Lck, Fxn, Cdkn2a, Aqp1, Pld2, Mt3, Capn2, Slc8a1, Bnip3, Cryaa, Ercc6, Trp53, Ogg1, Capn1, Pdcd10, Scgb1a1, Cbx8, Pcna

GO term: response to reactive oxygen species
Any process that results in a change in state or activity of a cell or an organism (in terms of movement, secretion, enzyme production, gene expression, etc.) as a result of a reactive oxygen species stimulus. Reactive oxygen species include singlet oxygen, superoxide, and oxygen free radicals.
Identifier: GO:0000302
Synonyms: response to active oxygen species; response to AOS; response to reactive oxidative species; response to reactive oxygen intermediate; response to ROI; response to ROS
Parent terms: is a response to oxidative stress; is a response to oxygen-containing compound
Child terms with annotated genes: response to singlet oxygen (1); response to oxygen radical (23); response to ozone (4); cellular response to reactive oxygen species (142); response to hydrogen peroxide (122)
